Transcription factor: ZNF233 (zinc finger protein 233)
Species: Homo sapiens
Database: ChEA3 tissue library, lung
Content: genes co-expressed with the factor in samples of this tissue

Co-expressed genes (300):
ZNF37A, DLEU1, POLN, TAF1L, ETFBKMT, SFXN2, SLC35D4, PDP2, MCF2L2, CYP27C1, SLC22A20P, ZNF829, PPP5D1P, ZNF620, LRRC37A9P, DFFA, PMCHL1, LRRC74B, METTL8, MTFMT, RBM28, NIM1K, RPS20P22, OR13I1P, INO80C,
TRIM73, RP11-124D2.7, CRYZL1, C12orf60, KIAA2012, CACNG8, CA5B, RP11-368M16.6, LMBR1L, RPL5P20, AP000797.2, PSMD7P1, AC006509.4, MYLK3, BPHL, KIR3DX1, RPL23P4, NIBAN3, NPAP1, TPGS1, ALG11, ZNF773, RP11-74M13.4, ACSM2A, CCDC90B,
SIGLEC11, MTRFR, DUSP19, CBR4, IGBP1P1, AC008565.1, CFAP69, SLC2A5, ZBTB8B, RPL5P7, CTA-246H3.11, HERC2P5, RP11-536C10.3, ZNF445, HERC2P8, FBXO24, CFAP97D1, ZC3H11D, KCNJ6, CCDC122, ZNF780A, SRP19, RP11-44F14.1, CLN5, RND3,
FAM221A, ZNF788P, RPS6KA5, ACBD7, PUS7L, MAB21L3, AP002962.1, NXNL2, MROH7, ZNF793, PDE12, UNC80, GFOD2, PCDHA4, CYB5R5, CCDC169, FBXO15, SPATA6L, STK33, TBC1D32, KCNB1, GALR1, XPNPEP3, ABRAXAS1, ERVW-1,
ZNF674, ZNF8, CFAP92, ZNF562, ZNF519, INTU, GNRHR2, POTEC, IGFL4, SYT5, PDE6A, SMYD4, HELB, C4BPB, TTC7B, ZNF234, OR11A1, SGSM1, ACOT11, RP11-402K9.1, LIX1, CRYBB2P1, DYNAP, RP11-307A17.2, POTEI,
EPPIN, SHC4, C4orf36, OPHN1, AC008072.1, ZNF670-ZNF695, ATP9B, RP11-484L7.2, NPY6RP, GADL1, SLC35E3, CYP46A1, ZNF713, CCDC125, LINC02898, EFCAB11, ASB3, ADH4, PKD1L2, HAMP, ZNF471, NOPCHAP1, TECRL, RILPL1, ZNF568,
RGMA, ZNF585B, ANKLE1, MTO1, CCDC27, RAD51D, SERPINA10, ANKRD20A3P, EFCAB3, PHF21A, AC073333.1, TMC2, HTN1, PLA2G4C, KCNK6, TMEM213, RP11-47I22.4, EYS, SLC22A25, CTC-398G3.2, DPY19L1P1, ZNF665, AC156455.2, ZNF385C, GTF2IP7,
WDPCP, ODF2L, RP11-308D16.2, RP11-9J18.1, RPS6KL1, KIAA1328, AC083873.4, CEP43, TTC34, AL023806.1, TRPV3, ZNF850, FAM228B, FBXL20, ZNF470, STAG3L3, RP11-749H20.3, SLC13A5, ZNF37BP, CCDC30, CYB5R4, OPRM1, ASPA, FRK, SNX29P2,
L2HGDH, FAM241A, ACSM2B, MIPOL1, XKR9, ZSCAN30, LCLAT1, RP11-113C12.2, TMEM212, TEX35, KCNG4, CHP2, GSG1, GLIPR1L2, FSIP2, ZNF667, CCDC144A, FAM47E, CTD-2554C21.2, FGF13, SCD5, SPC25, ADAM32, KPNA5, WTIP,
ZNF726, LDHAL6CP, CAPS2, ATXN3, A1BG, SHPRH, SRD5A1, HHLA1, MGAT4C, RDH16, SULT1B1, ZIM3, AGO3, ZNF765, CECR7, AC004813.1, TCAF2, DHODH, ORC4, SLC9B1, LRRTM4, ADAMTSL3, ZNF480, RPAP2, LRRC57,
ANKRD30BP2, GYG2P1, UTS2B, NEDD4, DFFB, DDHD1, FRRS1L, NEGR1, RP1-76C18.1, PGM5P2, SPTLC3, TPH2, PARP15, TEX9, PCSK5, CROCCP3, HTRA4, PGBD2, C15orf40, HTN3, DPY19L2P2, DELEC1, ZNF200, SNRPGP2, PATE4,
ATP10B, TPTE2P2, HINFP, ZNF493, MYORG, RP5-1000K24.2, RP11-526A4.1, CYSLTR1, PCDHA9, NQO2, TMEM182, SMG1P7, B4GALNT2, EFCAB6, REXO1L1P, TMEM45A, AL136097.1, ACP7, DMAC2L, KIF6, MTBP, RP11-10O17.1, ZNF626, LACTB, RP11-203I2.2
